Organism: Drosophila melanogaster
Source: FlyBase gene groups

Troponin t isoforms (TPNT) (1):
up

Troponin i isoforms (TPNI) (1):
- wupA (wings up A)

Troponin c isoforms (TPNC) (5):
TpnC47D TpnC4 TpnC25D TpnC41C TpnC73F

Gene group: Troponin complex subunits (TPN-C)
Identifier: FBgg0001546
Child terms with annotated genes: Troponin t isoforms (TPNT) (1); Troponin i isoforms (TPNI) (1); Troponin c isoforms (TPNC) (5)
